Organism: Homo sapiens
Source: Harmonizome dataset Kinase Library Tyrosine Kinome Atlas
Set type: kinase
Association: substrate-kinase associations from high-thorughput and low-thoroughput phosphoproteomics data
Measurement: protein expression by mass spectrometry

Genes (100):
LSM14B CNOT9 KCNN1 ZCCHC3 SYNCRIP WWP2 PADI2 LILRB1 UNG PSMB4 KMT5A GTF2E1 NAV1 LOC102725035 RABGAP1L PTPRB ARHGAP30 ARRDC3 LANCL1 SRCIN1 PTPRA PRPS1 RPS10 RPS10-NUDT3 MKNK1
CNBD2 PHLDB3 FCHO1 UBASH3A FBXO9 CPLANE1 PPBP GCSAML LST1 PRPS2 COX6C LY6G6F RGS10 VPS28 CHD2 FAF2 MUC16 TWF1 CD300LB ZC3HAV1L GREB1 DCAF13 RGS14 PLXDC2 RIC1
GTF2F2 DCTN4 PLCL2 FHIT FCRL4 UBE2E3 UBE2E2 UBE2E1 RPL8 INPP4B KLC3 JAML NYAP2 N4BP3 PSME3IP1 CYP19A1 ANXA6 IKZF3 RPL36AL MPZL1 PTPRE TRIM25 FCRL6 TRIP11 RALGPS2
SMG8 ARHGEF16 ARHGEF15 NDUFS6 ELP3 SH2D3C MPIG6B FKBP5 DAPP1 LILRB2 DPH6 EIF1B EIF1 EIF4A3 RPL10A TEX2 KATNB1 CCT8 CLMP KIF20A RIPOR3 FAM168A TERB1 RPS21 SVBP

Set: LTK
leukocyte receptor tyrosine kinase. The protein encoded by this gene is a member of the ros/insulin receptor family of tyrosine kinases. Tyrosine-specific phosphorylation of proteins is a key to the control of diverse pathways leading to cell growth and differentiation. Multiple transcript variants encoding different isoforms have been found for this gene. [provided by RefSeq, Oct 2008] (NCBI Entrez Gene Database, 4058)
